Organism: Xenopus tropicalis
Source: Gene Ontology annotations
Aspect: biological process
Evidence codes: IEA electronic annotation

Genes annotated directly (3):
- birc7 (baculoviral IAP repeat containing 7): acts upstream of or within, IEA
- slc7a11 (solute carrier family 7 member 11): acts upstream of or within, IEA
- tigar (TP53 induced glycolysis regulatory phosphatase): acts upstream of or within, IEA

Further genes annotated to more specific terms (291):
abl1, adprs, agap2, agt, agtr2, aifm1, aifm2, angpt1, ankib1, anp32a, anp32b, anp32c, anp32e, apaf1, api5, arel1, arhgap10, atf4, atf5, atf5.2, atg5, atg7, atm, aurkb, axl,
bad, bak1, bax, bcl10, bcl2, bcl2l1, bcl2l10, bcl2l12, bcl2l13, bcl2l14, bcl2l2, bcl6, bdnf, bid, birc2, birc5, birc5l, birc6, bmf, bnip3, bnip3l, bok, caap1, capn3, card11,
card14, card19, card8, card9, casp1, casp10, casp2, casp3, casp3.2, casp6, casp7, casp8, casp9, cd40lg, cd44, cflar, chd8, ciapin1, clcf1, cln3, clu, cntf, cops5, cradd, crlf1,
cryaa, cryab, cupin1, cupin1.2, cyld, dapk1, dapk2, dapk3, daxx, ddias, dedd, dedd2, dffa, diablo, dlg5, dnaja3, dstyk, dusp6, egfr, egln1, egln2, egln3, erbb2, erbb3, erbb4,
eya1, eya2, eya3, eya4, fadd, faim, faim2, fas, faslg, fbxo10, fbxo11, fbxw7, fkbp8, flcn, foxb1, foxo1, fzd7, gas6, gclc, glo1, grina, gsk3a, gsk3b, hax1, herpud1,
hes4, hgf, hip1, hip1r, hnrnpk, hspb1, hspb2, hspb6, htatip2, htra1, htra2, htra4, hyou1, hypk, ier3, igf1, ing4, ing5, jak2, kif14, kif14l, lamtor5, lats1, lats2, lgals3,
LOC100485206, LOC100487218, LOC100489307, LOC100490339, LOC100490663, LOC100490836, LOC100491511, LOC100492519, LOC100492768, LOC100496148, LOC100496865, LOC100497775, LOC101732196, LOC101732252, LOC101733194, LOC101735032, LOC105946425, LOC105948557, LOC108644487, LOC116406436, LOC116406955, LOC116407562, LOC116407776, LOC116410220, LOC116410989,
lrp6, lta, ltb, madd, map3k10, mapk7, mapk8, mcl1, mdm2, mdm4, melk, mien1, mpv17l, mt-nd6, mtdh, naa35, naip, naip.2, naip.3, nck1, nck2, ndnf, ngf, nlrc3, nlrc4,
nlrp3l, nme5, nod1, notch3, ntf4, pawr, pcsk9, pdpk1, pea15, phip, phlda1, phlda2, pim1, pim3, plekhn1, pou2f1, ppip5k1, ppp1r13b, ppp1r13l, ptk2b, ptma, ptrh2, pycard, rbm5, retreg1,
rffl, rilpl1, ripk2, rnf34, rps3, sav1, sh3rf1, sh3rf2, sh3rf3, sigmar1, slc35f6, spata2, sphk1, sphk2, src, stat1, stat4, stk17a, stk3, styxl1, syvn1, tent5b, tfap2a, tfap2b, tfpt,
tgm2, tm7sf3, tmbim1, tmbim6, tmem164, tnf, tnfaip8, tnfaip8l2, tnfaip8l3, tnfrsf10b, tnfrsf12a, tnfsf10, tnfsf10l, tnfsf11, tnfsf14, tnfsf15, tp53, tp53bp2, tp63, tp73, tpd52l1, traf1, traf2, traf3, traf4,
traf5, traf6, triap1, tsc22d1, tsc22d3, ube2z, uri1, usp36, usp42, vstm2l, wfs1, wt1, XB5812047, xbp1, xiap, zbp1

GO term: regulation of programmed cell death
Any process that modulates the frequency, rate or extent of programmed cell death, cell death resulting from activation of endogenous cellular processes.
Identifier: GO:0043067
Parent terms: is a regulation of cellular process
Regulates: regulates programmed cell death
Child terms with annotated genes: regulation of apoptotic process (284); positive regulation of programmed cell death (84); negative regulation of programmed cell death (130); regulation of programmed necrotic cell death (4); regulation of ferroptosis (2)
